abnormal left vena cava superior connection
Mus musculus, Mouse Genome Informatics, Mammalian Phenotype annotations of single-gene genotypes

any anomaly in the connection formed by the left common cardinal vein and the left superior cardinal vein; this connection usually regresses during development

Identifier: MP:0013976
Parent terms: is a abnormal superior vena cava morphology

Genes whose perturbation gives this phenotype (2):
- Sh3pxd2a (SH3 and PX domains 2A): Sh3pxd2a<tm1b(EUCOMM)Wtsi>/Sh3pxd2a<tm1b(EUCOMM)Wtsi>
- Gas2l2 (growth arrest-specific 2 like 2): Gas2l2<tm1a(KOMP)Wtsi>/Gas2l2<tm1a(KOMP)Wtsi>
